# intracellular monoatomic ion homeostasis

Organism: Saccharomyces cerevisiae S288C
Source: Gene Ontology annotations
Aspect: biological process
Evidence codes: IMP mutant phenotype; NAS non-traceable author statement

A homeostatic process involved in the maintenance of a steady state level of monoatomic ions within a cell. Monatomic ions (also called simple ions) are ions consisting of exactly one atom.

Genes annotated directly (13):
- CMP2 (calcineurin catalytic subunit A): involved in, IMP PMID:8798496; NAS PMID:8798496
- CNA1 (calcineurin catalytic subunit A): involved in, IMP PMID:8798496; NAS PMID:8798496
- CNB1 (calcineurin regulatory subunit B): involved in, IMP PMID:8798496; NAS PMID:8798496
- CRD1 (cardiolipin synthase): involved in, IMP PMID:18799619
- FYV5 (Fyv5p): involved in, IMP PMID:10234789
- GIS4 (Gis4p): involved in, IMP PMID:17030993
- GLC7 (type 1 serine/threonine-protein phosphatase catalytic subunit GLC7): involved in, IMP PMID:11973298
- HRK1 (putative serine/threonine protein kinase HRK1): involved in, IMP PMID:11003661
- MDM31 (Mdm31p): involved in, IMP PMID:16020778
- MDM32 (Mdm32p): involved in, IMP PMID:16020778
- PTK2 (protein kinase PTK2): involved in, IMP PMID:11003661
- SKY1 (serine/threonine protein kinase SKY1): involved in, IMP PMID:11113192
- YPI1 (type 1 protein phosphatase-activating protein YPI1): involved in, IMP PMID:22367039

Complexes and other annotated entities (2):
- Calcineurin complex variant 1: involved in, NAS PMID:8798496
- Calcineurin complex variant 2: involved in, NAS PMID:8798496

Further genes annotated to more specific terms (163):
AFT2 TIS11 ATC1 ALR1 VMA22 FET3 YKE4 VMA16 PIC2 GEX2 VAM3 MEH1 FRE8 MAM3 COA6 LSO2 MSC2 STV1 MMT1 RAV2 VMA9 COT1 VNX1 KKQ8 NHX1
ALY1 GRX5 ALR2 FRE7 CCC1 PFK1 ERV1 HMX1 TRK1 PPZ1 PGM2 PMR1 VMA2 VCX1 ZRT3 IZH3 ARN2 FRE3 VMA1 YHC3 VMA13 HAA1 SNQ2 RAV1 YLR126C
SMF2 NFS1 RRG1 OCT1 VPH2 ISU2 SAT4 HAL5 SMF3 FET5 MGA2 PCA1 GRX7 BOL3 ECM27 PMC1 SCO2 GRX6 CTR2 EMP70 PDR5 ARN1 JAC1 PMA2 VMA7
VMA3 ENB1 YPR170W-B GGC1 VAM7 NYV1 GMC1 GEF1 ICE2 ENA5 CUP2 GDT1 PHO80 ALY2 GRX4 SPF1 TRK2 PFK2 CCC2 VMA10 SOD1 ENA1 SIT1 CRZ1 MNR2
ATX2 VHS3 SMF1 FRE6 TMN2 CTH1 BOL2 HHT1 DBF2 MDM38 ERG29 VMA11 YFH1 VPH1 ISU1 GEX1 SCO1 SLF1 AIM14 SKP1 AFT1 VMA4 PPZ2 HHT2 NHA1
FRE1 IZH4 LSO1 PMA1 ZRC1 IZH2 PER1 COS3 ATX1 YCX1 GRX3 UTR1 VMA5 FRE4 TMN3 FRE2 YPK9 VMA6 SSQ1 YVC1 IZH1 VOA1 FTH1 VPS3 ENA2
FRE5 ARH1 VMA8 VTI1 VPS45 MMT2 MTM1 MAC1 CSG2 TOK1 YNR021W ATM1 BOL1

Identifier: GO:0006873
Synonyms: cellular monoatomic ion homeostasis
Parent terms: is a monoatomic ion homeostasis; is a intracellular chemical homeostasis
Child terms with annotated genes: intracellular monoatomic cation homeostasis (164)
